TORC2 signaling
Saccharomyces cerevisiae S288C, Gene Ontology annotations

A series of intracellular molecular signals mediated by TORC2; TOR (rapamycin-insensitive companion of TOR) in complex with at least Rictor (regulatory-associated protein of TOR), or orthologs of, and other signaling components.

Identifier: GO:0038203
Synonyms: TORC2 signal transduction
Parent terms: is a TOR signaling
Aspect: biological process
Evidence codes: IBA biological aspect of ancestor; IC inferred by curator

Genes annotated directly (1):
- BIT2 (Bit2p): involved in, IC PMID:15689497; IBA

Genes annotated directly: involved in, IBA (5):
TOR2, BIT61, TOR1, AVO1, TSC11
